Timolol Action Pathway
Rattus norvegicus, PathWhiz, Enrichment Map gene sets

Identifier: PW000636
Note: members projected from human orthologs

Genes (39):
Cacna1c Kcne2 Kcnj11 Hcn4 Atp1b1 Kcne1 Kcnq1 Tpm2 Atp1b3 Kcnj4 Kcna5 Snta1 Kcnj5 Atp1a4 Kcnj2 Fxyd2 Atp1a3 Atp1a1 Cacna2d2 Dlg1 Atp2a2 Kcnk1 Sntb1 Kcnh2 Slc8a1
Atp1b2 Scn5a Abcc9 Kcnj3 Atp1a2 Cacnb1 Cacna1g Kcnj8 Adrb1 Chrm2 Prkaca Kcnd3 Abcc8 Cacna1h
